GO term: galactokinase activity
Species: Candida albicans SC5314
Database: Gene Ontology annotations
Description: Catalysis of the reaction: D-galactose + ATP = alpha-D-galactose 1-phosphate + ADP + 2 H+.
Identifier: GO:0004335
Parent terms: is a phosphotransferase activity, alcohol group as acceptor; is a carbohydrate kinase activity
Aspect: molecular function
Evidence codes: IBA biological aspect of ancestor; IGI genetic interaction; NAS non-traceable author statement

Genes annotated directly (1):
- GAL1 (galactokinase): enables, NAS PMID:11737641; IGI with SGD:S000000224 PMID:3062368; IBA
